# retinoic acid biosynthetic process

Organism: Homo sapiens
Source: Gene Ontology annotations
Aspect: biological process
Evidence codes: IDA direct assay; IEA electronic annotation; IMP mutant phenotype; ISS sequence or structural similarity

The chemical reactions and pathways resulting in the biosynthesis of retinoic acid, one of the three components that makes up vitamin A.

Genes annotated directly (6):
- ALDH1A2 (aldehyde dehydrogenase 1 family member A2): involved in, IDA PMID:29240402; IMP PMID:33565183; IEA
- ALDH1A3 (aldehyde dehydrogenase 1 family member A3): involved in, IDA PMID:27759097
- AOX1 (aldehyde oxidase 1): involved in, ISS
- DHRS3 (dehydrogenase/reductase 3): involved in, IMP PMID:40519748
- DHRS9 (dehydrogenase/reductase 9): involved in, IEA
- RBP1 (retinol binding protein 1): involved in, IEA

Further genes annotated to more specific terms (2):
ALDH1A1 CYP1A1

Identifier: GO:0002138
Synonyms: retinoic acid anabolic process; retinoic acid biosynthesis
Parent terms: is a diterpenoid biosynthetic process; is a retinoic acid metabolic process; is a monocarboxylic acid biosynthetic process
Child terms with annotated genes: 9-cis-retinoic acid biosynthetic process (5)
